regulation of midbrain dopaminergic neuron differentiation
Macaca mulatta, Gene Ontology annotations

Any process that modulates the frequency, rate or extent of midbrain dopaminergic neuron differentiation.

Identifier: GO:1904956
Synonyms: regulation of DA neurogenesis from midbrain floor plate; regulation of mDA neuron differentiation; regulation of midbrain DA neurogenesis; regulation of midbrain dopaminergic neuron production
Parent terms: is a regulation of dopaminergic neuron differentiation
Regulates: regulates midbrain dopaminergic neuron differentiation
Aspect: biological process
Evidence codes: IEA electronic annotation

Genes annotated directly (2):
- SFRP2 (secreted frizzled related protein 2): involved in, IEA
- SFRP1 (secreted frizzled related protein 1): involved in, IEA
